# L-aspartate transmembrane transporter activity

Organism: Macaca mulatta
Source: Gene Ontology annotations
Aspect: molecular function
Evidence codes: IBA biological aspect of ancestor; IEA electronic annotation

Enables the transfer of L-aspartate from one side of a membrane to the other. L-aspartate is the anion derived from aspartic acid.

Genes annotated directly (4):
- SLC1A4 (solute carrier family 1 member 4): enables, IBA; IEA
- SLC1A6 (solute carrier family 1 member 6): enables, IEA
- UCP2 (uncoupling protein 2): enables, IEA
- SLC1A1 (solute carrier family 1 member 1): enables, IEA

Genes annotated directly: enables, IBA (5):
SLC25A18, SLC25A12, SLC1A5, SLC25A13, SLC25A22

Identifier: GO:0015183
Parent terms: is a acidic amino acid transmembrane transporter activity; is a L-amino acid transmembrane transporter activity; is a C4-dicarboxylate transmembrane transporter activity
Child terms with annotated genes: aspartate:glutamate, proton antiporter activity (2)
